# rps6ka5

Organism: Danio rerio
Source: FishEnrichr library KEGG 2019
Set type: genes taking part in a curated pathway

Genes (158):
angpt1, arr3a, arr3b, arrb1, atf7b, bdnf, cacna1ba, cacna1bb, cacna1da, cacna1fb, cacna1ha, cacna1sa, cacna1sb, cacnb1, cacng2a, cacng3a, cacng3b, cacng4b, cacng5a, cacng5b, cacng6a, cacng6b, cacng7a, casp3a, casp3b,
cdc25b, cdc42, chuk, crk, csf1a, csf1ra, csf1rb, dusp8a, efna1a, efna1b, efna2a, efna3a, efna3b, erbb2, erbb3a, erbb3b, erbb4a, erbb4b, fas, faslg, fgf10a, fgf1a, fgf1b, fgf20b, fgf21,
fgfr1a, fgfr2, fgfr3, fgfr4, flnca, flncb, flt1, flt3, flt4, fosaa, fosab, gadd45aa, gadd45ab, gadd45ba, gadd45bb, hsp70l, hspa1b, igf1ra, igf1rb, insra, insrb, kdrl, kitlga, kitlgb, kras,
lamtor3, map2k1, map2k2a, map2k2b, map2k4a, map2k4b, map2k5, map2k6, map2k7, map3k12, map3k14a, mapk1, mapk3, mapk7, mapk8a, mapk8b, mapk9, mapkapk3, mapkapk5, max, met, mknk1, mknk2a, mknk2b, myd88,
nlk1, nlk2, ntrk1, pdgfaa, pdgfab, pdgfba, pdgfbb, pdgfc, pdgfd, pdgfra, pdgfrb, pla2g4f.1, pla2g4f.2, ppm1aa, ppm1ab, ppm1ba, ppm1bb, ppm1na, ppm1nb, ppp3cca, ppp3ccb, ppp3r1a, ppp3r1b, prkacaa, prkacab,
prkacba, prkacbb, prkcab, prkcba, ptpn5, rac1a, rac1b, rac1l, rac3a, rac3b, rapgef2a, rapgef2b, rasa1a, rasa2, rela, relb, rps6ka4, rps6kal, si:ch73-55i23.1, si:zfos-2326c3.2, sos1, sos2, srfa, stk3, stmn1b,
tab1, tab2, tgfb2, tgfb3, tgfbr2l, vegfaa, vegfab, zmp:0000000936
